GO term: very-long-chain 3-oxoacyl-CoA reductase activity
Species: Sus scrofa
Database: Gene Ontology annotations
Description: Catalysis of the reaction: a very-long-chain (3R)-3-hydroxyacyl-CoA + NADP+ = a very-long-chain 3-oxoacyl-CoA + H+ + NADPH. This reaction is the second (reduction) step of the four-step fatty acid elongation cycle in the endoplasmic reticulum that extends fatty acids of C-16 or longer with an additional 2-C unit.
Identifier: GO:0141040
Parent terms: is a oxidoreductase activity, acting on the CH-OH group of donors, NAD or NADP as acceptor
Aspect: molecular function
Evidence codes: IEA electronic annotation

Genes annotated directly (1):
- HSD17B12 (hydroxysteroid 17-beta dehydrogenase 12): enables, IEA
